SUM52PE (part 2 of 2)
Homo sapiens, Harmonizome dataset Heiser et al., PNAS, 2011 Cell Line Gene Expression Profiles

Set type: cell line
Association: gene-cell line associations by differential expression of gene across cell lines
Measurement: gene expression by microarray

Low expression, continued:
SPATA2L, POMP, KPNA2, PRMT5, PAPSS1, METRNL, FAM50A, ERCC5, PTCD2, MRTFA, PAGE3, NNT, RPL10L, RALGDS, RPL12, NAT10, ARHGAP12, SLC38A12, BANF1, BMP2K, ELAVL1, IGBP1, RCOR1, DDX18, ERICH1,
FBRS, TNFRSF13B, MTHFD1, RAMAC, NCOA5, PARD3, HNRNPU, RELCH, ZSCAN22, ACTN1, WIZ, PDSS1, TBCB, RPL3, CCNE1, SLC35B3, SLC39A10, JMJD1C, MTREX, DDX3X, CXXC1, FARS2, CDC37, WDR4, LYSMD1,
RNF40, DUSP21, RPL23A, EIF3B, ST6GALNAC6, MEX3C, YRDC, YLPM1, UNK, SEMG2, DNAJB12, CHD1, AKT1S1, ARMC6, STIP1, MRPL10, CSPP1, OXCT1, GLRX3, NPC1, ZXDA, ATP6V1F, MCPH1, TMEM14B, SLC35F1,
HSPD1, RP9, TGDS, DEFB104A, B3GNT4, SSH2, MRPS18C, SPTLC1, SNRPE, HPS5, TIMM44, TSSK2, TOR1A, EIF5, PPP2CB, U2AF1L4, CCNH, FBXL19, XRCC4, OR6C4, LSM8, SMU1, UPF3B, LAMP1, SFPQ,
OXSR1, YKT6, ZC3H14, PSPC1, GPRASP3, PSMD4, DECR2, RPL10, MED27, TTC24, EIF3G, INTS9, KIAA1143, RPL7L1, PRORP, AHSA1, UBE2Q1, GSK3A, TPMT, HSD17B12, BIVM, SUPT16H, NBPF6, PAN3, MRPL36,
SEPHS1, EIF1B, DUSP3, MAD2L1, PABPN1, IRF3, FRMD8, ATXN7L3, POMZP3, AMY1A, SRF, GTF2E2, ARMCX5, PPP2R5C, VIRMA, RPL13, CCDC137, SGTA, SLC7A1, UBTF, MRPL15, DNM2, SMARCAD1, SVIL, CCT8,
CCT5, NOB1, TCEA1, TGS1, EXOSC9, RPL26L1, ATP6V0A1, ELP3, TBC1D24, COXFA4, ERFE, RPL21, CDKAL1, SIGLEC14, SLC39A1, OPN3, ABHD13, DDX28, TIMM9, NUDCD3, NOC2L, AP1M1, ZKSCAN2, RCC1, ASL,
HNRNPL, TMEM60, RPP40, ADAM21, SHC1, KCTD4, UPF3A, MICAL1, PTOV1, EFL1, RPL38, FARSA, GNA11, POLR2F, DBN1, NOMO3, OR52B4, H2AC14, ZNF479, PSMC4, CNOT7, MALT1, ASB14, CIAO2B, COMMD4,
TIMM23, SEPTIN7, PPP4R2, PIAS4, MED25, SOCS7, FKBP9, RFC3, TNNT3, PCNX1, UCHL3, BDP1, STX10, RPS5, EIF1, VAPA, NBN, CHMP2B, TAF3, RBM39, DDX21, NUP160, NKRF, FUNDC2, MITD1,
RPL39, EIF4A1, ELL, PPP1R14B, XPO5, STS, LCN12, RPS19, XAB2, TRMT5, OR6C1, SNAPC2, MFHAS1, ZNF621, TNIP2, GUSB, PIP4K2A, SMARCA4, ZNF622, BRMS1, RPS2, HSPB3, GTF2IRD2B, TAS2R42, REXO1,
PIP5K1A, HMOX2, CAPZA2, CCNJ, IL17B, CEBPD, SPIN2A, TPM4, MBD1, RIPK1, CBX3, PHTF2, POFUT4, LSM5, CCNQ, TSN, H2BC13, PPAT, IPO11, MRPS27, NARS1, GALE, ATP6V0C, RBMX2, AFG2B,
ZDHHC6, PKD1, TUT1, RFPL3S, WDR74, BCAR1, TIMCC, PPRC1, FLNA, WDR45, NOMO2, FANCC, ADK, DNAJB6, SUPV3L1, UBB, FCHO2, ANAPC1, HSP90B2P, PSMA4, SETD1A, PAFAH1B2, RAB18, ACTR2, MATR3,
SBNO2, XPO6, PTPN2, ARID3B, SPIN2B, RTN3, REXO4, DCLK3, PPA1, KCTD19, UBE2NL, OSGEP, PPP4C, RAB12, RHPN2, DUSP12, SLC25A5, KIAA2013, TMEM161B, RPL14, TPP2, GABRA2, COPS5, DDX49, RAD54B,
CST9, CHMP5, NEDD8, MTX1, SURF2, DDX31, CAPRIN1, OSGIN2, MAFG, GRB2, PDCD5, THYN1, CHCHD3, UBE2D4, NAGPA, PPP1R8, SLC39A9, ASMTL, HERC4, ZDHHC9, NPLOC4, TMEM186, GGA3, DEPDC5, PSENEN,
OR4M1, H2BW1, TLK1, OR10G2, DNAJC8, BGLAP, ATP5F1C, SLC25A15, POLR2B, TBL3, DUS4L, TAF1L, EFNB1, ZC3H11A, KTN1, BEX5, BMPR1A, ANKRD26, VCF1, SSNA1, CHAC2, CDYL, RBPJ, AFG3L2, PCDH11X,
PHF23, SNRPG, PTGR3, DEFA3, YTHDF2, PIH1D1, FKBP8, BDH2, NDUFV2, RCCD1, PALB2, SAV1, WIPF2, DDT, BCCIP, LZTS2, CHST1, H2BC9, COX6B1, TMEM17, KLF6, RSL1D1, PCDHA7, ZNF121, AATF,
SCNM1, MTCH2, PRY, SMPD4, SURF4, HACL2, PQBP1, TRMT1, PLPP4, DVL1, OR4B1, FBXO22, UBE2A, BTBD10, MTA2, PRDX6, API5, RSBN1L, ADH5, PNPT1, IFRD1, EXOC5, SLC71A3P, SPRR2E, HINT2,
FIP1L1, ZNF257, POLD2, NUDT13, NXF1, SLC35D3, CLDN22, ESS2, COX7C, ADAT3, VEGFC, NUDT22, SLC30A1, SEH1L, MRPL28, ZMIZ2, PTRH1, EIF4ENIF1, RBM20, MRPS23, ZNF766, SERBP1, LYPLA1, MYL6, TNFRSF12A,
ZNF324, LSM12, CD44, TFIP11, SIRT1, B4GALT1, RRP9, NUDT15, TFAM, OR4A16, TUBA1C, BPTF, CAMSAP1, MAST3, MICAL3, RPL18A, EXOSC8, NUFIP1, RPS20, PCID2, ZBTB34, APOBEC2, SLC35D2, TBC1D25, WDFY2,
WDR24, WDR44, AMOTL1, KBTBD2, FUBP1, VCX3A, MRPS7, ANAPC4, DAGLB, IDI1, SGMS1, PNO1, ZNF146, RPS15, MGST1, RFPL2, TARS1, RCC2, INTS8, TIPIN, OR8K3, PCNX3, STYX, TRIM65, SNRPA1,
PEX16, LACTB, GCC1, TIMM13, TRIM28, OR6C74, TTC27, NLGN4Y, MRPL9, MARCHF4, RNF4, NFKB1, KRTAP5-1, LYRM4, PSAT1, DLST, FAM3C, OR5M8, GAGE12C, TRIM35, KRTAP11-1, ZNF561, NBPF7P, AADAT, PWP2,
OR2AG1, RAC1, SFXN5, COMMD8, TUBGCP3, HSPE1, TFDP1, RFNG, CHIC2, RPS28, CRYBB2, BSG, TUBB2A, ZNF208, PNMA5, SUPT3H, PLEKHH1, USP42, RBM12B, NSMAF, TSPAN10, SP3, ACOT1, RPS15A, SF3A3,
GRIPAP1, TRDN, HOMER2, EME2, BPHL, ZNF267, NCLN, SHQ1, KPNB1, UTP3, DHX29, ELOA3BP, PSMD13, SSR4, PCDHA8, NR1H2, MRTO4, TPRKB, LUZP2, RBM8A, PMS2, FOXK1, ACBD5, NUDC, PRP4K,
IGHG1, RRS1, ATP6V1E1, NUDCD1, TCEAL4, ZNF470, RPL36A, ANKRD9, ATP13A1, HEXB, UTP20, COP1, FBXL15, DPY19L4, DAZAP1, BRD4, SAP30BP, CCDC39, RBM33, CHMP1A, ZSWIM4, FBXO43, YWHAZ, PSMD11, HIVEP1,
DCTN6, EEF1A1, IL6, TCF24, HECTD1, GMEB1, RRP15, RPLP2, CUL1, ATG2B, NLE1, DYNLL1, MELK, ZNF629, FUS, OR2J2, INTS3, PARN, LMTK1, PROX2, PGLS, BLOC1S2, KRTAP5-5, ZNF326, HNRNPR,
SLC19A1, ACIN1, ZMYM2, ZNF23, POT1, GH2, KCTD16, MYCBP2, COMMD1, GUCA1C, GLRX5, TXN, DPPA3, BMS1, SCFD1, PGA3, MOCS3, TRAPPC4, VEGFB, SND1, IMPDH2, CCDC74A, TCF3, OTUB2, TSPAN11,
NPEPPS, ZBTB24, ANP32A, CD99, TRUB2, UBAC2, AURKAIP1, MOCOS, TP53I13, RAP1GDS1, POLR2I, UBE2D3, USF2, TBCD, CD55, SYNCRIP, WDR70, CIRBP, SEMA4C, PSEN1, G3BP2, SYNPO2, SCARA3, HSD17B7, BCLAF1,
ESF1, OGT, RFXANK, DGCR8, ZNF507, PXDN, SLC6A10P, ANKRD49, DDX19A, TMEM161A, CABLES1, XRCC6, EBPL, CCDC34, PPP3R1, PARP2, MMACHC, PHF12, INTS6, GSPT1, LGALS3, TBC1D12, EIF2S2, GMPR2, PLEKHA8,
TMSB10, NADK, VPS35, ENOX2, SERHL, GABPA, CCAR1, WRNIP1, SMAD2, TBX18, SLC25A19, CD1D, ELOVL1, DDX3Y, RUNDC1, GPI, TTYH3, KRTAP4-4, MRPS21, RNF113A, CD2BP2, JMJD6, E2F1, MGAT4B, MRPS18A,
GFER, PRPF38A, SRRM1, DHX32, PPM1G, PRKAG2, ZNF185, SNTA1, TRIM16L, CISD2, ARHGEF9, DND1, PCDHB11, OR2T27, PEF1, PHF14, PRR13, UTP11, TCEAL3, OR4F17, COMMD3, RPS17, ILF3, ZNF511, VBP1,
RAN, CCDC12, SEPTIN11, PDCL2, PYCR1, OCEL1, UBFD1, CHRFAM7A, HEATR3, COX19, ALOX12, ZFAND5, ARMC1, ARMC7, CALU, PSMA1, IQSEC3, ZNF676, TPT1, MBD2, ENY2, ANXA3, NCAPG2, MEF2A, PRPF40A,
BFAR, MED1, OR4N4, ATP6V0A2, GNL3L, SUCLG2, CARM1, MRPL12, TTF1, DOCK1, LIMS3, TOMM22, ZFYVE16, NUCLEOLIN, KIR3DX1, TRIM64, PLEK2, XPOT, TOMM20, OR5D18, TUBA3C, DNAJC7, LGALS7, RIPK2, TRPC4,
SLC6A9, WDR37, MAD1L1, DNAJA3, PMM2, PBX2, SPINK9, PRCD, UEVLD, TMEM41B, OR4A13P, FXYD4, MTRF1L, SF3B4, PSG8, FBXL12, CCDC86, ARF5, KIF5B, ZNF708, ISCA2, PTPMT1, DENR, ERCC8, PKMYT1,
PSPH, TFAP4, SLC25A17, FCGRT, ARRDC3, LASP1, TIA1, LDLRAD3, EZH2, TCEAL5, ZNF8, RPP14, KLF12, OR4A5, LIPN, OR56A3, ZFTRAF1, OR4C45, GABRA5, EEF2, ATP1B3, EFEMP1, MEST, CLIC4, CNP,
DDN, RABGGTA, NT5C, DEFB108B, CCNB1IP1, TRIM25, IRAK1BP1, PSG1, KEAP1, DDX41, MAGOH, NAT9, BTF3L4, SPIN4, PTCHD3, KRTAP5-3, INPP5A, TTC31, WDR90, NFKBIA, PARG, OTUD4, RBM28, H2AC8, BTBD2,
NIP7, ROCK1, ZNF532, BCAP29, CHMP6, DTX3, POLR3C, FLCN, WARS2, ZNF626, RPL22L1, DNAJC3, YOD1, ZC3HAV1L, IRAK1, OSBPL9, VDAC2, NOC3L, VPS25, LRP10, CALHM4, ANKRD24, MRPL49, EFNB2, WDR48,
KRTAP5-10, GTF2F1, PLA2G10, XAGE3, SLC39A3, FSD2, STAG2, ONECUT3, CD81, DUSP29, PLEKHM1, SUCLA2, SLC7A11, SLC35B2, TOE1, KRTAP5-7, RPL41, MCM4, IFNA6, HSP90AB4P, COG8, PIGM, RAB41, CTSB, ARPC3,
DGKH, MED18, MAZ, ASPSCR1, TNPO3, DDX17, CEP76, TTTY6B, GMDS, DNAJC1, ING3, PA2G4, TYRO3, ZNF574, SCGB1C1, GCNT7, CFHR3, ZBTB25, SAMD1, EPRS1, SLC25A33, WASF2, DHRSX, FCER1A, DEFB114,
XAGE2, CSF3, SHC2, JCAD, MYO16, NAPG, ZBTB45, MORF4, USP1, ABHD5, ARPC5L, IPMK, KRTAP9-9, ZNF341, ARL4A, POLR3K, SPINK4, B3GLCT, TALDO1, AMMECR1L, MPP3, SLC35B1, TRIM66, POLR3H, COL12A1,
BTBD1, CCDC66, CNTF, TUBGCP2, CCDC51, BAX, RSPH1, ARHGEF1, RPL37, CDY1B, TEAD1, FDFT1, ILK, RPS6KB1, SACK1G, CPNE2, PPP1R15A, TPP1, LAMP2, ZNF362, RGL3, SLC16A3, USP11, SATL1, SURF6,
RNF187, TRAPPC2L, TTC23, VPS26A, PSMD7, KRI1, ARL16, KLRC2, RPSA, OR6P1, TP53, TMEM64, CCDC88C, CNDP1, AMBN, TMEM82, ZNF282, ZNF681, GRK1, NOL8, GTF3A, ZSWIM7, ARHGEF7, DPP7, DENND10P1,
TOR1B, ZFP64, KRT8P12, TXN2, RPS10, SPANXA1, TRPC2, ZNF556, ZNF487, PPP4R3A, WTIP, MYH16, OR7E85P, USP14, APOBEC3B, ARSB, CYP2A6, MARCHF2, SIN3A, EPM2AIP1, SLC25A1, TMEM131, ANP32B, AURKA, TRIM50,
RBM3, SSBP4, BNIP3, ERBIN, MKNK1, CARHSP1, NRP1, CYB5B, ATP5MKP1, PIK3C3, SMC3, BTBD7, VAT1, GAGE10, SNX5, TPI1, PDLIM7, TMED1, ZNF207, RPS23, SLC25A22, ASMT, NUDCD2, ATP11C, PCGF1,
KRTAP12-2, PFKP, METAP1, PACS2, DCUN1D2, CFC1, BAHCC1, AP2A2, SNRPA, KRTAP5-6, SEC61A2, CDC42, FKBP15, OR5B2, FTSJ1, TERF1, RTL8B, FMR1, ETF1, PLEKHG4, SVBP, DDX52, PITPNB, EXOSC7, ADAMTSL2,
ATAD3B, RPL35A, THOC6, MECP2, EXOC8, TSPY2, DDX10, RPL7A, TMEM97, ANKRD13C, FBXO33, MAN1A1, CHD7, NCF1C, TUBG1, MAPK8, DENND10, IGLV11-55, TMEM132B, SLC25A46, SPANXD, BCAS2, RC3H2, MAN1B1, CHERP,
RALA, MUC19, SMCHD1, SUMF2, EIF3D, B3GALNT2, HMGCR, SRP9, TBC1D10B, HSF5, PYGL, KRTAP17-1, RPS26P10, SLC25A24, TMEM63B, PCDH11Y, PUS3, B4GALT2, RPL31, DEFB119, TGIF1, BAG2, CARS2, ZNF410, MARS1,
THAP11, OR7C2, KRTAP6-3, RPL5, SYCE2, RBM17, TFB1M, SHKBP1, THOC1, VPS41, TIGD3, SPIRE1, PCBP1, LMNB2, LAS1L, ZNF430, FBXW10B, RALB, CNTN3, LIG4, POLR3G, TAF15, FAT3, JOSD1, CCDC25,
TAF1, ICAM1, SNRPC, KATNIP, RUSC2, PPM1F, OLA1, DYNC1I2, POLR1C, IPO7, LRRC8A, AKAP8, NHLH2, SEC61G, CDC5L, MRPS9, PPIL1, MPHOSPH10, PRPSAP1, RPL29, RPAIN, MGA, MAGEA2, CHD8, NUP98,
SRFBP1, SSBP3, RNF181, GET3, PNPLA8, AKAP1, SEC11A, KRTAP13-3, RNASEH1, SMR3A, VAC14, MED17, ARL5A, MCM10, MAP1LC3B, LRRC37B, PSMD10, IGHG4, SMC6, NOM1, DCUN1D4, EEF1D, NAP1L4, PRPF38B, MDFIC,
FUBP3, ZNF143, DUS1L, DRG2, NANOS3, PLEKHA3, ZXDB, TBX15, B3GALT6, BPNT1, AHCTF1, ARRDC2, VPS11, OR2T33, CTAG2, BOP1, FASTK, POLR1D, ASCC1, MPHOSPH8, SH3PXD2B, NGDN, ZFP57, FKBP4, METTL8,
OBP2A, MYD88, CCT3, RBBP4, PEX12, BMI1, PSG3, TMEM120A, DHPS, SLC7A5, PTGES3, ANKRD50, DMC1, TCP1, KCNE3, CDC26, ACTR10, SIRT5, CDC50B, ZFR, BSX, SH3BGR, MCM6, SAAL1, GPR149,
TEX28, RIOK3, CREBBP, VKORC1, SNAPC1, TTLL13, ACBD6, FAHD2A, GLMN, GTF3C5, PGS1, ZC3H15, ARHGEF3, AMY2A, UHRF1, TBC1D3, RHBDF2, YWHAQ, ASAH2, SPAG9, BTNL8, GON4L, POLR1E, ZNF675, POGLUT2,
NAP1L6P, NUP35, KIF21A, CCKAR, RAC3, ATAD3A, KTI12, ZNF77, DCAF1, TMEM181, DRD5P1, SAFB2, POLDIP2, TENT4B, CCNE2, CYCS, TBC1D3P2, UBP1, CNGA4, PRDX2, OR5D16, SARS2, GBE1, SLC27A4, ATF6,
PSMB6, SPTAN1, ACTR5, MAP3K9, AHCY, OR2A5, TNNC1, ZNF33A, ZNF383, PELI1, CTSO, NSMCE1, CASP12, LEPROTL1, OR10G3, LRRIQ1, POLR2C, NDFIP2, EBNA1BP2, LCE3E, USP6, HAX1, RABGGTB, KSR1, FAM91A1,
PSG11, OXCT2, MYH15, DDX50, MED15, ZNF598, CCL3, AKR7A3, RRAGB, LRFN4, YBX1, IGLV5-45, YARS1, TATDN1, CSAG4, ELOVL6, RPL8, IGLV2-33, CEACAM16, GPR108, TAX1BP3, PLSCR3, SPIRE2, GPHRB, ZNF749,
EDF1, HSF1, SPRN, ZNF286A, LEMD2, GFOD1, XAGE1B, MAGEA9, TBC1D3C, OR2L8, TCEAL1, PPIH, NUP153, ANKRD13C-DT, SSB, ENDOD1, PTGER3, SLC17A3, RCE1, NOLC1, PMS1, THAP10, EEF1E1, DOHH, ASNSD1,
TM9SF1, PPP4R1, TBCC, BANP, TPTE2, CEP78, TTC1, DEFB106A, UCK2, ZFAND2A, ABHD4, MYO9B, RABL3, IGKC, TOR3A, GUF1, SDF2, PRELID1, NMT2, SDCBP, PLEKHG1, HIGD1A, OCIAD1, ARMC10, ATP9B,
NIN, BRD7, PYY, PSME2, THUMPD1, FTO, GPR137C, POP4, PBK, CALHM6, ATP5F1A, BAGE2, CABYR, OR5F1, PLAC8L1, TRAM1L1, GJA8, STK10, ELP2, IPPK, MTMR7, ATRIP, IER2, PGRMC2, ADPRS,
DTNBP1, SLC66A2, LCE1D, MAP1B, TBC1D3B, APOOL, HECW2, ALDH7A1, SLC25A6, TRAK2, ZNF391, IGLV5-52, PRRG3, KYAT3, UFC1, KCTD2, DPH3, ERCC6L, H3-3A, SNTG2, RPL32, OR5B3, GTF2E1, MXRA7, RELA,
PRKCI, GRIP2, MFSD11, EMB, GPS1, RNASEH2A, ERF, HS6ST3, NUS1, ARID5B, RASA3, ABCE1, TENT2, ZP3, AHDC1, CCDC74B, RNF138, MTIF3, ART1, TUBA1B, ARID5A, WDR1, NBR2, POLR3A, OR13C4,
FSTL3, KRTAP9-8, SHANK3, CCDC112, RBP7, CCDC138, H2AZ2, MRPL11, ANAPC2, FOLH1, RPS19BP1, ACTR3, AGRN, RTTN, ZNF592, U2AF1, GLOD5, ARID1B, KRTAP10-6, CDKN1A, WRN, CHRDL2, GRN, RRAS2, ZNF93,
SEMA3D, ZC3H12B, MUC5B, PSMA5, PIGY, KRT38, ISCA1, TRAF7, TP53BP2, UGT2B17, CCT7, ZNF616, AMY2B, DNTTIP2, ELOC, NUDT17, TBC1D10C, RNF215, MRPL58, OR6Y1, ENTPD5, MRPS5, MARVELD1, ZNF43, MLH3,
BAZ2B, MAP4K5, AP2B1, ZNF689, ING2, CEBPZ, JUN, MYO15B, HEATR1, ADSL, EMG1, CRISPLD1, QSOX2, CCDC97, ABHD11, HMOX1, PIK3C2A, HMCN2, TMEM52, GGA2, PIN4, PNLIPRP3, COG1, CLP1, PRDM6,
ATG2A, PANX1, GHDC, LMBRD2, SFT2D2, SV2C, ARL6IP6, DNAH2, PJVK, RYR3, DOK3, CCT6B, PRMT2, MICAL2, TTC8, MBL2, LAT2, PGGT1B, SHF, AXIN1, HERPUD2, KIF22, PBOV1, BAG1, CLLU1-AS1,
HSD17B7P2, TRIM37, ZNF492, MYBBP1A, IMPACT, PTPN9, RAB9B, SSX4, ZNF195, CSAG1, LRP4, OCM, G3BP1, SLC27A3, SPOP, NFE2L3, OR6K6, HYI, PAEP, MRPL41, KRT14, SPATA17, APTX, TAX1BP1, KCNT1,
MAGED4B, SIGLEC9, RNF151, DEDD2, IFNA5, ODAD1, HBEGF, PRSS1, ZNF527, TOX4, ATP13A5, CCR1, ZNF583, CHUK, ODAM, RIOK1, ABTB2, SLC4A1AP, WDR38, ATP6V1H, SNAP91, PCDHA2, SERTAD1, CYRIB, NARF,
THAP5, ALPP, UBE2L3, CHURC1, TUBA1A, OR5K4, RAB2A, RNMT, SOCS2, PLK4, ZNF609, POMT2, ZMYND11, RAB3GAP1, SDHA, MRPL52, CLPTM1L, DISP3, MASTL, ZNF711, OR10H2, TCEAL6, IVNS1ABP, HACD2, ZNF486,
SAMD5, KLHL33, ZNF596, TIMM8B, TRADD, PHLDA1, RBM27, ZNF181, SETD6, MRPL34, CENPH, TTBK1, UBE2B, NCF1, MTCP1, KIF21B, LRIT2, PRMT3, CDH24, EPC2, ZNF682, CENPB, RANBP6, ATF3, RGS10,
PSAPL1, GDI1, ATAD3C, TRIP10, CCNB1, KIF26B, TK2, INPP1, NIPSNAP3B, GCHFR, MYH7B, MS4A3, MC1R, ANAPC11, ZNF599, AFG2A, HPS4, CEP170, DHRS4L2, COX7B, HSD3B1, INTS10, GAS7, RSPH10B, MYH9,
ATOH1, DBNDD2, MYL4, MARS2, RPS27L, EXOC6B, CGRRF1, EXT2, CHSY1, METTL4, APH1A, MRC1, RFT1, PCSK7, SERPINB8, SLC2A6, AK2, CDC42SE2, KLHL13, OTUD1, OR5B17, KCNQ1DN, TCHHL1, GPX4, EIF4A2,
MTRF1, TTC32, ZNF800, PAFAH1B1, DUSP7, PPOX, KRTAP4-7, ATP5MG, ZNF506, MDK, USP31, ZNF254, OGFOD1, EMILIN2, GALP, NXF2, CAMK1D, SIRPA, TRIM73, GADD45GIP1, ZNF107, MBTD1, SGF29, NCF2, WDR3,
ZNF772, UTP6, NASP, OR2T5, ALKBH8, RPS6, MST1, ELOA3P, RHOG, SFTPA1, GPBP1, ADAMTS13, PGF, GPX1, PICALM, ROBO2, CATSPER4, VCY, CSNK1G3, WDR12, MGAT5, CLCN5, ARHGAP23, PDZK1, CDR1,
LSS, ANKRD36, NFRKB, DLGAP3, DPY19L2, ZNF212, SMAD1, EBF3, RFLNB, MORC2, DEF8, TPST1, RBX1, MAPRE1, AKAP13, HES5, CWC15, PLA2G5, ARHGAP5, CYP24A1, RBMY1D, CC2D1A, NCOA7, PLCXD1, KHDRBS3,
ERP27, PRPF19, LCE2B, FER, PLCZ1, ANKRD17, VGLL3, UHRF2, MRRF, COQ5, PRSS3, DOCK7, OR6B2, POLR2G, TMUB2, IGLV3-22, CLK2P1, MIX23, CLK2, MAPK8IP2, NEDD4L, NUP50, SMYD5, SSX3, FLG,
CDRT15, CDY2A, LMAN2, HDGF, PUM3, MGAT4C, DPY19L2P1, TNFRSF11B, ELAVL2, XPO1, RANBP3, SLC9A4, SDC2, ZNF780A, PRTG, GTPBP3, IL32, CAPG, DGUOK, POGK, ZNF66, PPIL2, PPP2R3B, TRIM36, FOXO3,
FAM25A, TRAF4, ZNF582, SRR, SLC16A7, PPP1R2, FHOD3, HEATR5A, ABHD6, KLHDC8B, HMBOX1, TXNL4B, CFHR1, GLIPR1, SIAH1, RAVER1, CDC20, LGALS9, BMP2, EMD, IGFBP4, GLS, CDKL2, SLC25A37, SLC45A4,
LCN2, AGBL2, DEFB107A, TRPC3, CCDC144A, SATB1, CDK5RAP1, OR11K1P, ERCC3, ANKRD30B, AKR1B1
